# intraciliary anterograde transport

Organism: Bos taurus
Source: Gene Ontology annotations
Aspect: biological process
Evidence codes: IBA biological aspect of ancestor; IEA electronic annotation

The directed movement of large protein complexes along microtubules from the cell body toward the tip of a cilium (also called flagellum), mediated by motor proteins.

Genes annotated directly (1):
- IFT56 (intraflagellar transport 56): involved in, IBA

Genes annotated directly: involved in, IEA (5):
- IFT122 (intraflagellar transport 122)
- TULP3 (TUB like protein 3)
- IFT140 (intraflagellar transport 140)
- WDR35 (WD repeat domain 35)
- IFT52 (intraflagellar transport 52)

Identifier: GO:0035720
Synonyms: intraflagellar anterograde transport
Parent terms: is a intraciliary transport
